organelle disassembly
Mus musculus, Gene Ontology annotations

The disaggregation of an organelle into its constituent components.

Identifier: GO:1903008
Synonyms: organelle degradation
Parent terms: is a organelle organization; is a cellular component disassembly
Child terms with annotated genes: ribosome disassembly (48); cytoplasmic stress granule disassembly (7); spindle disassembly (3); cilium disassembly (14); Golgi disassembly (6); lipid droplet disassembly (7)
Aspect: biological process
Evidence codes: IEA electronic annotation; IMP mutant phenotype; ISO sequence orthology; ISS sequence or structural similarity

Genes annotated directly (4):
- Kif9 (kinesin family member 9): involved in, IEA; ISO
- Dyrk3 (dual-specificity tyrosine phosphorylation regulated kinase 3): involved in, ISS; IEA; ISO
- Plaat3 (phospholipase A and acyltransferase 3): involved in, IMP PMID:33854238
- Plaat1 (phospholipase A and acyltransferase 1): involved in, ISS

Further genes annotated to more specific terms (82):
Abce1 Afg2b Ankzf1 Ascc2 Ascc3 Aurka Ccdc66 Cdk1 Cdk5rap3 Chka Cstpp1 Ddrgk1 Denr Eif2d Eif4e2 Elac1 Etf1 Faf2 Gbf1 Gcn1 Gfm2 Gigyf2 Golga2 Gspt1 Gtpbp2
Gtpbp6 Hbs1l Hdac6 Kat5 Kif19a Kif5b Klc1 Klhdc10 Lrrc49 Ltn1 Map4 Mark4 Mcts1 Mrpl58 Mrrf Mtif2 Mtif3 Mtres1 Mtrfr Nedd9 Nemf Otud3 Pelo Plin2 Plin3
Plk3 Pnpla2 Prkaa1 Prkaa2 Ptrh1 Rack1 Rchy1 Rnf10 Rnf14 Rnf25 Rrp7a Saysd1 Skic2 Skic3 Skic8 Spast Stx5a Tcf25 Tpgs1 Tpgs2 Trim21 Trip4 Trnt1 Ttll1 Ufl1
Ufsp2 Usp10 Usp21 Vcp Vrk1 Zfand1 Zfp598
